Gene list: single-stranded DNA exodeoxyribonuclease activity (GO:0008297)
Species: Caenorhabditis elegans
Database: WormEnrichr library Coexpression Predicted GO Molecular Function 2018
Set type: genes predicted for the term from their co-expression with genes already linked to it

Genes (107):
msh-2, mes-1, plk-1, hira-1, dscc-1, fan-1, air-1, zyg-11, snpc-1.1, tbp-1, him-18, cyb-2.2, ari-1.4, scc-1, ipla-3, cdc-25.1, npp-10, rpb-3, F56F11.4, fbxl-2, tim-1, eri-1, patr-1, rtel-1, mes-4,
npp-19, mex-5, sin-3, spn-4, tbg-1, pold-1, polq-1, puf-6, cec-10, ythc-2, inx-22, cku-70, mex-6, cas-2, pash-1, fbf-1, rad-51, daf-18, athp-2, lex-1, pold-2, msh-6, F40F8.11, glh-3, wdr-4,
tdpt-1, usp-46, rcor-1, mcm-10, pgap-1, mut-7, hop-1, tbc-2, rfc-1, gld-3, hda-6, act-2, puf-7, gna-2, rfc-3, C17G10.1, exo-3, spd-2, wht-2, bath-42, rad-50, drsh-1, cep-1, fsn-1, dut-1,
pig-1, atx-3, klp-19, inx-14, T12C9.7, ify-1, hpr-17, exo-1, pcn-1, ani-2, dvc-1, skpt-1, wago-1, slx-1, smgl-2, npp-16, cpb-3, aap-1, mre-11, orc-1, mig-5, glp-1, snpc-1.2, cdk-11.1, wee-1.3,
lin-54, cyb-2.1, cdk-1, F52B5.2, F55A11.4, apc-1, K12D12.5
